Set: Glomerular Mesangial cell - Kidney
Species: Homo sapiens
Database: Enrichr library HuBMAP ASCTplusB augmented 2022
Set type: marker genes of a cell type
Resource: https://hubmapconsortium.github.io/ccf-asct-reporter/

Genes (106):
- A2M (alpha-2-macroglobulin)
- ACKR3 (atypical chemokine receptor 3)
- ACOX2 (acyl-CoA oxidase 2)
- ACVRL1 (activin A receptor like type 1)
- ADCY4 (adenylate cyclase 4)
- ADGRF5 (adhesion G protein-coupled receptor F5)
- ADH1B (alcohol dehydrogenase 1B (class I), beta polypeptide)
- AEBP1 (AE binding protein 1)
- ANGPT1 (angiopoietin 1)
- ANO1 (anoctamin 1)
- ANO3 (anoctamin 3)
- APLNR (apelin receptor)
- ARHGEF15 (Rho guanine nucleotide exchange factor 15)
- BGN (biglycan)
- C1QTNF5 (C1q and TNF related 5)
- C7 (complement C7)
- CACNA1C (calcium voltage-gated channel subunit alpha1 C)
- CCN4 (cellular communication network factor 4)
- CD248 (CD248 molecule)
- CD34 (CD34 molecule)
- CDH11 (cadherin 11)
- CDH5 (cadherin 5)
- CDON (cell adhesion associated, oncogene regulated)
- CFH (complement factor H)
- CLDN5 (claudin 5)
- COL15A1 (collagen type XV alpha 1 chain)
- COL1A2 (collagen type I alpha 2 chain)
- COL21A1 (collagen type XXI alpha 1 chain)
- COL3A1 (collagen type III alpha 1 chain)
- COL6A3 (collagen type VI alpha 3 chain)
- CPED1 (cadherin like and PC-esterase domain containing 1)
- CYYR1 (cysteine and tyrosine rich 1)
- DCN (decorin)
- EBF1 (EBF transcription factor 1)
- ECSCR (endothelial cell surface expressed chemotaxis and apoptosis regulator)
- EFS (embryonal Fyn-associated substrate)
- EMCN (endomucin)
- ERG (ETS transcription factor ERG)
- EXOC3L2 (exocyst complex component 3 like 2)
- FGF1 (fibroblast growth factor 1)
- FLT1 (fms related receptor tyrosine kinase 1)
- FMOD (fibromodulin)
- FOXS1 (forkhead box S1)
- FRZB (frizzled related protein)
- GASK1B (golgi associated kinase 1B)
- GJA4 (gap junction protein alpha 4)
- HECW2 (HECT, C2 and WW domain containing E3 ubiquitin protein ligase 2)
- HEPH (hephaestin)
- HSPA12B (heat shock protein family A (Hsp70) member 12B)
- IGF1 (insulin like growth factor 1)
- IGFBP5 (insulin like growth factor binding protein 5)
- IRAG1 (inositol 1,4,5-triphosphate receptor associated 1)
- ISLR (immunoglobulin superfamily containing leucine rich repeat)
- ITGA8 (integrin subunit alpha 8)
- ITGA9 (integrin subunit alpha 9)
- JPH4 (junctophilin 4)
- KCNA5 (potassium voltage-gated channel subfamily A member 5)
- KDR (kinase insert domain receptor)
- LDB2 (LIM domain binding 2)
- LDLRAD4 (low density lipoprotein receptor class A domain containing 4)
- LRRC32 (leucine rich repeat containing 32)
- MFAP4 (microfibril associated protein 4)
- MGP (matrix Gla protein)
- MRGPRF (MAS related GPR family member F)
- MYOCD (myocardin)
- NOS3 (nitric oxide synthase 3)
- NOTCH4 (notch receptor 4)
- NPAS3 (neuronal PAS domain protein 3)
- OLFML1 (olfactomedin like 1)
- OLFML3 (olfactomedin like 3)
- PBX1 (PBX homeobox 1)
- PCDH12 (protocadherin 12)
- PDE3A (phosphodiesterase 3A)
- PDE7B (phosphodiesterase 7B)
- PDGFRA (platelet derived growth factor receptor alpha)
- PDGFRB (platelet derived growth factor receptor beta)
- PIEZO2 (piezo type mechanosensitive ion channel component 2)
- PLCB1 (phospholipase C beta 1)
- PLVAP (plasmalemma vesicle associated protein)
- POSTN (periostin)
- PTN (pleiotrophin)
- RASL12 (RAS like family 12)
- RHOJ (ras homolog family member J)
- RNASE1 (ribonuclease A family member 1, pancreatic)
- ROBO1 (roundabout guidance receptor 1)
- ROBO4 (roundabout guidance receptor 4)
- SGCD (sarcoglycan delta)
- SLIT3 (slit guidance ligand 3)
- SNCAIP (synuclein alpha interacting protein)
- SOX5 (SRY-box transcription factor 5)
- SPARCL1 (SPARC like 1)
- STON1 (stonin 1)
- SVEP1 (sushi, von Willebrand factor type A, EGF and pentraxin domain containing 1)
- SYNPO2 (synaptopodin 2)
- TCF21 (transcription factor 21)
- TCF4 (transcription factor 4)
- TEK (TEK receptor tyrosine kinase)
- TENM3 (teneurin transmembrane protein 3)
- THY1 (Thy-1 cell surface antigen)
- TIE1 (tyrosine kinase with immunoglobulin like and EGF like domains 1)
- TMEM204 (transmembrane protein 204)
- TMEM26 (transmembrane protein 26)
- TNS2 (tensin 2)
- TRIL (TLR4 interactor with leucine rich repeats)
- TRPC6 (transient receptor potential cation channel subfamily C member 6)
- TSHZ2 (teashirt zinc finger homeobox 2)
